# TG(20:4(8Z,11Z,14Z,17Z)/20:3n6/20:4(8Z,11Z,14Z,17Z))

Organism: Homo sapiens
Source: Harmonizome dataset HMDB Metabolites of Enzymes
Set type: metabolite
Association: protein-metabolite associations by manual literature curation
Measurement: association by literature curation

Genes (34):
PNLIPRP1 MOGAT1 PNLIPRP2 LIPE SLC27A1 MOGAT2 CPT2 LPL LIPG MOGAT3 APOC3 CEL CETP LIPF LIPC APOB CPT1B DGAT1 CD36 PLB1 CES1 APOA4 DGAT2 APOA1 APOA5
P4HB LIPA MGLL CPT1A MTTP PNPLA3 APOE PNLIP PNPLA4

Link: http://www.hmdb.ca/metabolites/HMDB55626
